sensory processing
Rattus norvegicus, Gene Ontology annotations

Any neural process required for an organism to sense and interpret the dimensions of a sensory experience: modality, location, intensity and affect.

Identifier: GO:0050893
Parent terms: is a cognition; part of sensory perception
Child terms with annotated genes: determination of affect (1)
Aspect: biological process
Evidence codes: IDA direct assay; IEA electronic annotation; ISO sequence orthology

Genes annotated directly (1):
- Chrna7 (cholinergic receptor nicotinic alpha 7 subunit): involved in, IDA PMID:17898229; IEA; ISO

Further genes annotated to more specific terms (1):
- Shank1 (SH3 and multiple ankyrin repeat domains 1)
